Organism: Arabidopsis thaliana
Source: AGRIS AtRegNet

Unconfirmed direct targets, PMID 23825216 (1):
- HAK5 (high affinity K+ transporter 5)

Transcription factor: ARF11 (AT2G46530)
